Organism: Homo sapiens
Source: Harmonizome dataset COMPARTMENTS Text-mining Protein Localization Evidence Scores
Set type: cellular component
Association: protein-cellular component associations from automated text-mining of biomedical literature
Measurement: association by text-mining

Genes (208):
TARDBP, SNCAIP, FUS, IGKV1-17, MYH9, LRRK2, HTT, C9orf72, CRYAB, SNCB, ATXN2, RBM45, SNCA, SLC30A6, ACP3, UBQLN2, SNCG, HEXA, SIGMAR1, GALNT15, RAB9B, LRAT, CD79A, RRM2, TG,
MAPT, HSPA4, IFNA8, PPBPP1, TPPP, PPP1R12A, PABPN1, SQSTM1, GRN, ATXN3, TTC39A, SOD1, IFNE, ENO2, KRT8, GFAP, APOE, RIPOR2, NTNG1, PFN3, TNFRSF21, TH, PRMT1, PRMT8, DNAJB6,
RRM1, ABLIM1, MAGEC1, PABPC1, PFDN5, HAP1, HELT, MAP3K10, CHMP2B, TFE3, SEPTIN4, DAZAP1, SYP, UAP1, CASP3, CD68, OPTC, GYS1, CALCA, PCSK1N, IDUA, LYZ, NTNG2, PRKN, ACRBP,
UCHL1, CLPB, TP53INP1, BAG3, PSEN1, TAF15, EIF3K, KRT18, ARSB, NPL, PSMC4, MLANA, MYO5B, MSI1, BCHE, ARHGEF28, ALG1, B3GAT1, POMC, LAD1, DNAJB1, LRSAM1, PHF1, ARSL, LINGO1,
SETX, CLU, VAC14, KRT7, HSH2D, ARSD, PSMC3, HSPD1, UBC, ALPG, ALPL, PAX8, ALPP, ELOVL4, MYOT, PRMT3, BCOR, NKX2-1, YWHAQ, PLIN4, SPA17, STXBP2, RPS27A, VCP, SOD2,
AR, RPE65, CPB1, PSMB4, SEPTIN8, LXN, MPO, UBB, TOR1A, AGA, UBE2H, NASP, CDK5, DDX19B, STAT5B, UBA2, DGKZ, CYP4V2, HNRNPA2B1, PLIN5, ANG, GALE, MB, TARS1, ITCH,
MT3, PTPRC, AFP, STRN, TP73, PML, TBX3, HTRA2, DMD, SEPTIN5, MASP2, NOP56, CSNK2A1, FLNC, LDB3, IFITM2, MAL, RBL2, EWSR1, CACNA1A, OGN, IGHV3-30, NEFM, SMARCB1, DEDD,
TXNL1, CALB2, FMR1, ARSH, HSD17B10, TIA1, LIPA, BSCL2, CYP2D6, RTN4R, TGOLN2, SMUG1, GBA1, GRIA2, APP, RAB11A, COMT, PSEN2, MCF2, VPS4A, PVALB, GSTP1, DRD2, NDUFB11, AIF1,
SLC6A4, MAOB, HTR1A, MAP1B, EIF4G1, EGFR, NPC2, APAF1

Gene set: lewy body
Cytoplasmic, spherical inclusion commonly found in damaged neurons, and composed of abnormally phosphorylated, neurofilament proteins aggregated with ubiquitin and alpha-synuclein. (Gene Ontology, GO_0097413)
